microRNA set: purine ribonucleotide binding (GO:0032555)
Species: Homo sapiens
Database: miEAA, GO Annotations indirect mature

microRNAs (10):
- hsa-miR-130b-3p
- hsa-miR-548at-5p
- hsa-miR-4668-5p
- hsa-miR-4328
- hsa-miR-6794-3p
- hsa-miR-4251
- hsa-miR-539-5p
- hsa-miR-627-3p
- hsa-miR-6505-5p
- hsa-miR-3692-3p
